Organism: Homo sapiens
Source: LncTarD

Negatively regulated targets (3):
- HSPB1 (heat shock protein family B (small) member 1): Renal cell carcinoma, cell proliferation(-);epithelial to mesenchymal transition(-); PMID 27806310
- MAPK14 (mitogen-activated protein kinase 14): Renal cell carcinoma, cell proliferation(-);epithelial to mesenchymal transition(-); PMID 27806310
- TGFB1 (transforming growth factor beta 1): Renal cell carcinoma, cell proliferation(-);epithelial to mesenchymal transition(-); PMID 27806310

Regulator (lncRNA or gene): BX357664 (GRHL2 divergent transcript)
